Disease: Teebi hypertelorism syndrome
Species: Homo sapiens
Database: Rat Genome Database disease ontology annotations
Description: A syndrome characterized by hypertelorism, prominent forehead, thick eyebrows, and short nose with broad and depressed features.
Identifier: DOID:0081073
Synonyms: brachycephalofrontonasal dysplasia; Hypertelorism, Teebi type; Teebi Syndrome
Parent terms: is a syndrome; is a Congenital Foot Deformities; is a Hypertelorism; is a Congenital Hand Deformities; is a Multiple Abnormalities; is a Craniofacial Abnormalities
Child terms with annotated genes: Teebi hypertelorism syndrome 1 (2); Teebi hypertelorism syndrome 2 (1)
Evidence codes: IAGP association of genotype and phenotype

Genes annotated directly (2):
- SPECC1L-ADORA2A (SPECC1L-ADORA2A readthrough (NMD candidate)): IAGP from ClinVar PMID:28492532
- SPECC1L (sperm antigen with calponin homology and coiled-coil domains 1 like): IAGP from ClinVar PMID:28492532

Further genes annotated to more specific terms (2):
CDH11, MID1
